AHDC1 (AT-hook DNA binding motif containing 1)
Homo sapiens, ChEA3 tissue library, endocrine glands

Content: genes co-expressed with the factor in samples of this tissue

Co-expressed genes (300):
SDC3 TNS2 CAMK2B ACCS TSC2 MTMR9LP PNPLA7 MIB2 PTH1R MBD6 TSPYL2 DMPK PLA2G6 NPIPB3 MATCAP1 AHSA2P ACAP3 IL17RC NOXA1 MXD4 PILRB RP5-966M1.6 SPPL2B ANKRD13D HSF4
ARHGEF15 OBSL1 TBX3 ADAM33 ADAMTSL2 MICALL2 BAHCC1 MYO15B GIGYF1 CSDC2 TUBGCP6 CCDC57 ABCC8 SH2B1 BRAT1 KNDC1 MLXIPL RP11-231C14.4 KLK3 STK11 KAT2A TNK2 MAPK8IP3 SFI1 D2HGDH
PLCH2 VWA5B2 SLC16A8 PLXND1 AKAP8L AC255361.1 TCIRG1 TH SIDT2 ECHDC2 GSTM2 LRCH4 TAF1C ARHGAP33 KCNQ2 CHD5 PHGR1 H2AB3 AVIL PDE2A ADAMTS10 MTND6P5 MED25 ATG16L2 TNFRSF14
SEC14L1 NPIPB5 MUC6 LUC7L RGL2 RTEL1-TNFRSF6B TTC7A GNAO1 ZNF266 CCDC188 FAM167B LENG8 INS CACNA1I TRPC2 TEPSIN NFATC4 GRK2 USP35 COL27A1 PARP10 DEFA5 CSAD NOP53 RP11-665C14.1
SPATA20 SNRNP70 NEK8 REG1A FBF1 NCKAP5L MAN2C1 STARD10 MLXIP CCNL2 NISCH CELF3 PHYHIP NPIPA1 UNC5A PCNX3 RP11-168A11.4 FAAH HEXD LSP1 TBC1D17 MS4A6E ROBO4 TAFA3 LCNL1
REG1B TMEM150C SHANK3 LTBP3 DENND2B GPR17 SRRM2 FLT4 ALLC RBM6 MST1P2 FAM156B LRP5 ABCC6 EML3 TMEM255B EXD3 KMT2D AL513523.1 AL513523.2 ANKRD24 RALGDS WHRN SCNN1D FHIP2B
TMEM259 FEV INO80E NAPRT GRIPAP1 CIRBP CROCC GHRH USP20 ASAP3 PKD1 SYNGAP1 KRT20 ZNF444 SIPA1 PER1 ARAP1 SHFL RP11-583F2.6 GML UBA7 SCN4B FAM193B STAT5B CAMK1
PLEKHG5 ABAT ZNF76 GHRHR HDAC10 PHOX2A TAF6L ABCC3 ACSF2 FGR RP5-967N21.2 PLXNB3 ARHGEF19 APCDD1 HSPB7 TTLL3 SLCO2A1 SLC35E2B LIMS2 RGS11 KRT9 WBP1 SNTB1 HOXB6 SMPD3
PPIL2 CLEC3B KCTD8 RP11-34P13.15 CRNN SRSF6 IL27 PABPN1 ZNF577 RAMP3 PLEKHH3 TMEM198B CIC NHERF2 DBH TP53I11 UBXN6 KIF1A TNFRSF25 CAPS ZBTB48 FGF17 ENGASE MTND1P14 ALDH7A1
TBC1D3G MGP ZFP36L2 GGA1 INSRR WDR6 COL18A1 IRF3 PAN2 GPIHBP1 SLC12A9 ATXN7L2 NPEPL1 IFFO1 PBX2 RTEL1 ARHGEF40 TDRD10 SREBF1 B3GNT7 PRKCD RNF150 LRRC32 ACOX2 AC138969.4
LRRC75B CDK5RAP3 ABHD14B FAM163B CLASRP ZMYM3 INTS3 TMEM179 SOX18 CD34 SLC26A1 C1QTNF8 SPG7 TMIE FAM43B LTBP4 SLC16A9 PPP1R1B SFRP5 IGFBP2 NR5A1 ZNF558 ZMYND8 MGRN1 SLITRK4
ZNF692 ADRA2B TSPOAP1 TMEM204 NYAP1 KCNQ1 PHF12 ZNF251 ALDH2 NFASC RP11-206L10.2 APBB3 CCNI2 NCOR2 DDX39B ATN1 ZNF276 RIPOR3 PHLDB1 GPT NOTCH4 STX16 ACAD10 SRSF4 TNS1
